# THYROID CANCER, NONMEDULLARY, 2

Organism: Homo sapiens
Source: DisGeNET, all sources
Class: Neoplastic Process

Score 0.3 or more (5):
- MINPP1 (multiple inositol-polyphosphate phosphatase 1)
- SRGAP1 (SLIT-ROBO Rho GTPase activating protein 1)
- HRAS (HRas proto-oncogene, GTPase)
- NRAS (NRAS proto-oncogene, GTPase)
- PTEN (phosphatase and tensin homolog)

Score 0.1 to 0.3 (1):
- BRAF (B-Raf proto-oncogene, serine/threonine kinase)

UMLS: C4225426
